Transcription factor: NPAS4 (neuronal PAS domain protein 4)
Species: Homo sapiens
Database: ChEA3 tissue library, hematopoietic
Content: genes co-expressed with the factor in samples of this tissue

Co-expressed genes (300):
CLUHP2, RP11-754I20.1, C6orf15, CLDN17, EDDM3DP, AC006160.8, RP11-589C21.1, CCDC166, RPS29P28, AF238380.8, POLR3KP2, SUCLA2P2, RP11-380I10.3, KRT19P4, BX072566.1, DUX4L33, KNOP1P3, POTED, CYP2A7P1, GJE1, RP5-1049G16.4, KRT18P24, OR1N1, KCNJ3, REXO1L3P,
RP11-118N24.2, CACNG5, AC125634.1, OR11H2, FRG2KP, KBTBD13, TXNL1P1, GBA2, RP11-326E7.1, CLUHP1, RNF225, FOXG1, RP11-26H16.4, MTND5P40, EIF4EBP2P1, BCAS2P3, AC010642.2, PRAMEF6, RP11-366M4.14, DUX4L29, RP11-746P2.5, LOC102724560, AC110620.1, RP11-401E5.2, DUX4L32,
AC096553.5, C3orf62, TUBA3GP, MTND6P11, SLC46A2, CTD-3116E22.6, RP11-756P10.7, SMIM10L2B, AC138517.5, POTEF, RP13-565O16.2, KRT8P27, AADACL4, RP11-564C24.1, CDH16, NFATC3, DNM1P34, GPRC5A, VDAC2P4, PPP1R17, CTD-2356P16.6, DMBT1, DKKL1P1, PRR13P7, RP11-151G12.2,
AC006483.5, RP11-347J14.4, RP11-123G9.1, TEX36, RP11-144G6.13, ACTG1P9, CYP2A6, RP11-179G8.1, OR6D1P, CELA3A, RP13-147D17.1, RP11-276H19.4, CICP8, MAP4K2, AC005041.11, MAGEB17, ACTBP14, ATP4A, RP11-428P16.2, NLRC5, RP11-261C10.8, FAM47E, SPDYE16, KCNA10, UGT2B10,
PSMB11, GABRQ, PRR20A, PRR20B, PRR20D, PRR20E, TRIM40, HSD3B1, NUTM1, RPL31P54, PRR20C, PPATP2, CHN1, TUBBP10, IL27, RPL23AP61, CLPTM1L, TRPM3, OTOR, GCK, RPS12P18, RP11-696F10.1, PRIMA1, RP11-421K23.1, RP11-223J6.1,
MCMBP, RAD17P1, GAPDHP24, TMEM184B, RP11-726G23.12, OXTR, RP1-31B8.1, CDC42P2, ARHGEF40, PLAUR, KRT8P23, KRT126P, RPS27P22, FAM197Y4, YBX3P1, MROH1, GPR79P, SCLY, RP11-286H14.1, TTYH1, TPH2, CSRP3, RP11-644F5.17, FANCD2OS, AC002486.2,
EIF4A1P8, KLRG2, CACNA1I, KRT83, RTN4RL1, TUBBP6, OR5K3, RP11-401N16.2, DMRTA2, RP3-323B6.1, UBQLN3, SBF1P1, RP11-46H11.2, RP5-998G20.1, BLACE, DSCAML1, AC073869.2, CBS, FCF1P4, ZDHHC20P1, RP3-468K18.7, MIB2, AC004945.1, MYH8, FA2H,
SLC35E1, UGT1A4, CDK5RAP1, TYMP, GAPDHP29, GFAP, GLIS1, COX5BP2, RP3-509I19.1, SORCS1, CH17-60O17.11, IGHVII-44-2D, CTD-2557P19.4, CYP2C9, CYP2G2P, HSD11B2, CSPG4P11, RP11-451H23.2, ZNF733P, TRBV6-2, TBC1D21, ATP5MC1P4, GFRA3, RAB9BP1, DNAJB3P,
IL10, EHD4, ARHGAP26, YWHAZP7, ZDHHC1, MTCYBP28, DLK2, GPR35, NDUFA7, CICP9, AC011999.1, SLC25A15P5, CTD-2396E7.7, CHAF1B, ALLC, RP13-39P12.2, IGSF5, AC002519.6, ATP8B2, RNASEH1P2, TMPOP1, HNRNPKP2, SPDYE5, AK4P6, ZC3H12D,
FAM187B2P, RP11-366M4.6, CTB-47B8.5, AC093162.3, HLA-P, OR4V1P, ARK2C, TRIML2, IL1RAP, CDH19, TMOD2, OR7E122P, PRSS22, ZNF648, NFE2L2, BCAS2, MYO7A, CICP24, CYP2A7, THOC7, YIPF7, CSMD2, GS1-590J6.2, SPATA31C1, SLC25A47,
OTUD4P1, CHFR, LRRC53, KRT89P, LCP2, SIGLEC27P, MPV17L, PRPF4, H1-8, OR4X1, YR211F11.2, SPRR4, RP11-536P16.4, RP1-215K18.4, OR51A2, RP11-21I4.2, RP11-536P16.8, OR2V2, AC002069.6, GAS2L1P1, MEMO1P4, RP1-154J13.3, NMNAT1P5, GCNT1P4, NKX1-1,
OR51F5P, RP11-486A14.1, RP11-54P19.1, RAB5CP2, IGLVVI-25-1, EMD, FAM193A, ELSPBP1, SNCB, OR2H4P, CH17-118O6.4, GPR6, GAST, SEPTIN7P1, RP11-263F14.3, ATP5MGP2, OR52J2P, CD200R1L, SPMAP2, OR10D1P, CCT8L2, RP11-31H15.2, FOXN3P1, RP11-402P6.3, RP11-402P6.4
